telomere-telomerase complex assembly
Homo sapiens, Gene Ontology annotations

The aggregation, arrangement and bonding together of a set of components to form a telomere-telomerase complex.

Identifier: GO:1905324
Synonyms: telomere-telomerase complex formation
Parent terms: is a protein-DNA complex assembly; part of telomere organization
Aspect: biological process
Evidence codes: IDA direct assay

Genes annotated directly (1):
- HMBOX1 (homeobox containing 1): involved in, IDA (part of telomere maintenance via telomerase) PMID:23685356
